Organism: Mus musculus
Source: miEAA, GO Annotations indirect mature

microRNAs (6):
- mmu-miR-3066-5p
- mmu-miR-30e-5p
- mmu-miR-124-3p
- mmu-miR-1933-3p
- mmu-miR-434-3p
- mmu-miR-453

microRNA set: ciliary plasm (GO:0097014)
